familial erythrocytosis 7
Drosophila melanogaster, Alliance of Genome Resources disease annotations

A primary polycythemia characterized by high oxygen affinity hemoglobin and compensatory polycythemia that has material basis in heterozygous mutation in either the HBA2 or HBA1 gene on chromosome 16p13.3.

Identifier: DOID:0111631
Synonyms: alpha-globin type erythrocytosis; alpha-globin type polycythemia; ECYT7; ERYTHROCYTOSIS 7
Parent terms: is a primary polycythemia
Evidence codes: IEA electronic annotation

Associated genes (1):
- glob1 (globin 1): implicated via orthology, IEA based on HBA1 (Hsa), HBA2 (Hsa)
